NR2C2 (nuclear receptor subfamily 2 group C member 2) (part 1 of 3)
Homo sapiens, TFLink, small- and large-scale evidence

Targets (7585):
SARNP, ACLY, DPM2, ANKIB1, EXT2, TIGD1, ESPL1, HPS5, HLTF, NIPA2, THUMPD2, HCFC1, PARP15, CCDC24, DNM1, POP1, SMIM3, MMRN2, B3GALT6, SSNA1, INPPL1, RBL1, POMGNT2, RNF141, CARS2,
DRC3, LRRC45, GADD45B, GMPR, SH3D19, DNAJC25, THSD8, BCLAF1, ZNF581, SULT1A2, CCDC150, SMPDL3A, CEP57L1, HP, SERINC2, TOM1, H2BC26, ATF6, ZSCAN2, C8orf82, EIF4G3, RPS6KC1, MIS18A, MT-ND6, UTP4,
PIGG, AFG2B, RPL10A, CDH1, KIAA1586, FOXN2, ZNFX1, FAM156A, ZSCAN16, RPS21, RAB3GAP2, KAT7, MACO1, ARHGEF11, LCLAT1, CORO7, NCBP3, ZBTB37, PRDM10, RBM33, SLC20A1, SEPTIN1, CPSF6, PSENEN, ELP2,
DLG4, UBE2V2, LZTS3, KAT14, RNMT, COQ8A, ZNF554, ADAM15, C20orf96, MATN1, YME1L1, VTI1B, DYRK4, ADPRHL1, RELT, METTL25B, GEMIN2, ADGRG1, DCAF1, TOB2, PGK1, H2BC4, LGALS12, SLC25A46, RPS6KA1,
DIABLO, ACACA, G6PD, STAT5B, COA7, RBM43, NSMCE2, PPP2R5B, SLC25A5, SUGT1, TPH2, FRS3, EFCAB7, BRD2, PPIL3, GRAMD4, AASS, JMJD4, FAM86C1P, ANAPC5, INO80E, VPS13C, PFDN4, GLB1, RNF125,
C1D, SCARB2, MITF, CRIPAK, HGSNAT, SET, NDUFC1, VPS9D1, ERVFRD-1, ZSCAN5A, RTL6, OCEL1, ELAVL1, NOXO1, PTPN4, GCLM, PAOX, PSMD13, NDUFS4, ZNF623, LMNTD2, ZNHIT1, COLEC11, TRMT2A, CELSR3,
NDUFS2, NAAA, TBC1D19, MON1A, CAPN10, TRABD, BAZ2B, ENTPD4, IER5, CLDN5, SERPINB9, POLR3C, B4GALT3, RABGAP1L, RELCH, CREB3L4, EMC7, SNRPB2, EEPD1, TNRC6C, ZDHHC6, RRS1, CD63, BHLHA9, SUPT4H1,
GTF3C1, PARP12, TOR1A, ZNF32, SEPHS2, NHLRC3, DYNC2LI1, FGF16, NUDT9, RPUSD2, TXNDC9, WDR77, MECR, RAMP1, CHP1, KIF4A, NDUFA2, ABCB10, IL11RA, C4BPB, SLC35A3, MEIS2, RGS5, SLMAP, SYNJ2,
SHOC2, ADD1, SCPEP1, PI4K2A, FASTKD3, JKAMP, VWA1, GFER, NUDT15, NUDT3, TDP1, XRCC1, MYADM, BRF2, DAD1, SDHB, MNS1, NUFIP1, MEIS1, UBAP2, PALB2, ZNF551, RPL18A, TTC23L, STMP1,
NAA11, CCNT2, SULT1C4, DOCK2, CWC27, RAB17, ZHX1, SLC22A4, NDUFAF6, DENND1C, MYL5, SH3BGRL2, DNAJC17, DCAF16, MRPS18C, TUBA1B, ATG16L1, BRIX1, LRP12, ERP44, PPP2R5A, GARS1, MTMR4, STARD3NL, SHLD3,
PRMT9, INSR, BAIAP3, NFE2, ETV2, ZNF816, RAB11FIP1, PRKACA, ZNF83, BTG2, CUL4B, CCNY, BKGD, SETD2, ZNF37A, CBFA2T3, MYBL1, CACNB1, SIRT7, TXN, RFX2, RPL19, SP5, TRGJP1, ADK,
BORCS8, SND1, RPL31, BAD, GGCX, TTC39A, ERGIC3, KCNC3, MXD4, TDRKH, RAP2C, PDS5A, SUPT16H, AMBRA1, FKBP5, FGR, MIOS, CDC42SE1, SNCG, DOK4, KHDRBS1, SHTN1, LCK, NUBP2, SMARCD2,
PRELID3B, ACOX1, PRIM1, PURG, HSPE1-MOB4, APEH, IRX6, DEDD, VPS51, GMCL1, ARFIP1, PPCS, PKP3, HECTD4, TGM2, ALKBH1, POLR2D, SEC22B, SCAMP1, SRPK2, LZTR1, MAK16, UTRN, PPIG, NUMA1,
ZZEF1, DGCR2, E2F3, IGBP1, SRGAP3, LZTFL1, MLEC, QNG1, FMO1, COA1, HMGN2, ZNF696, RRN3, SFT2D1, RAD54L, FAM219A, RAB7B, SDHD, CNPY1, SCML2, BBS12, CEBPZ, FRRS1, PLXDC1, WDR82,
ARFGEF2, EMC8, HTRA2, BPI, USP36, MAPK13, JRKL, IQCH, KAZALD1, TSEN15, ZNF417, ZNF672, TSHZ1, BIVM, SDHAF1, NDUFAB1, EBF2, PSMA6, TIGD6, NRDC, SLC39A9, TTI1, BMAL1, GPT2, ZFP82,
VGLL3, CCDC90B, TBC1D22B, TYW2, ACAD8, LRP3, HYI, ZNF280A, ZNF45, PIGB, SMIM20, USP45, UBR2, NOL11, MXI1, HTATIP2, TMEM260, MRPL44, RPS4Y1, SUB1, SLC30A7, CAP1, SYMPK, ASPH, SFI1,
SLC35E1, MESP1, SLC35D4, C17orf107, ANKRD33, ACAA2, TRAF3, ZNF530, KATNA1, TRMT11, FLVCR1, SIRT1, CCDC120, SETDB2, RPS27, FBRSL1, PARN, MT-ND5, MT-ND3, CAMKMT, KRT5, RRP1B, CENPL, COL25A1, AAMDC,
NOP16, MCAT, ARMC1, HIBADH, CPLANE2, FBXL19, ZSCAN31, PEX14, KRAS, CPT1C, THAP1, ZFC3H1, CENPQ, CIP2A, TBC1D16, PHKA2, ADGRB3, ATP6V1G2, TM2D3, FOXJ3, CCDC38, SUMF2, TBC1D12, RNFT1, ZNF423,
ZFYVE28, TBC1D23, CHRNB2, LAS1L, TRIM61, QSOX1, AGBL5, NEK2, DSTYK, SDHC, PTDSS1, SPECC1L, RACGAP1, ANKRD28, COG8, UBXN4, ZNF18, TMCO1, SETX, WDR37, ZNF331, SELENOH, FAM222B, NUP58, MYO19,
BTG1, ZNHIT2, SAC3D1, RPS8, HOXB3, SYCP2L, HADHB, RINL, BRF1, WDR83, RNPEP, FSD1, RNF220, TIMMDC1, ZNF106, NECAB3, INPP5D, TMEM187, SNAP25, CD163L1, HSPE1, C2CD5, MRPL4, PTGR2, DIP2A,
CSNK1G1, PLPP1, RETREG2, SNAP91, RANBP1, ZDHHC17, LHFPL2, RPS15, LNX2, ARHGEF7, OTUD7B, PGM2L1, TARS1, C8orf34, DNAJC18, DBNL, TNFRSF1B, CREBRF, MAP3K10, MTHFS, CRTC2, PRPF3, PIGO, EMILIN2, DENND4A,
C2CD2L, SEMA4D, CASD1, C3orf38, MRPL55, ABCG5, PAPSS1, SCYL3, PDE4C, MTIF3, CCND3, NAA60, TMEM203, POFUT2, PPIL4, SMG7, PAFAH1B2, AOPEP, DCAF11, TOMM40L, COL1A2, PPARG, MAP4K1, CATSPERB, NSL1,
PCBD2, ERP29, ATP8B1, EDEM1, HYCC2, METTL14, H1-0, CNOT1, EMC4, TMEM167B, ZNF334, SLC25A17, SLC25A22, MROH2B, PRMT7, C6orf52, EED, SSU72, NMD3, FLYWCH2, STK17A, MRPL32, UBXN11, S100A16, XIAP,
PCIF1, FAM76A, GPR158, XPO4, ERMN, TRAF7, PNO1, FAM24B, HECTD3, TOMM70, PSMC5, CHAC2, FBXL16, SLC25A34, ACTR3B, UBAP2L, KNSTRN, ADIPOR2, NPAP1, OGDH, MRTO4, ZNF578, PTPN18, TRMT112, MYO18B,
PITHD1, FAM78A, TRMT44, PIP4K2C, GDA, CT45A1, SEC23A, KDELR1, CCDC125, PPIL2, ARMH1, CUL3, DNAAF10, MTRES1, STAU1, PDIA5, COP1, RPL13, MED27, RRM2, IPO8, ABCF3, ZNF593, UBE2V1, CBX7,
VARS1, SPIDR, PSMB10, PLD3, NCAPH2, ARHGEF2, TRDMT1, USP21, ATP13A4, DESI2, PLEKHM3, ZNF224, POP5, BBS10, HIGD2B, WDR89, EIF1B, CFAP20, DHPS, ZNF646, DLL1, RSU1, HEYL, NUP205, RCC2,
FBH1, MCM3, ARCN1, BLTP2, TTC32, DUSP12, AGL, H2AC7, XRCC3, ARF6, CDKN2D, NUBPL, NDUFA11, EEF1B2, RIT1, GALK2, SEC24C, MORN4, WWOX, GLT8D1, KIF22, DHRS13, RBM28, ZNF596, SMC4,
VPS35L, ALKBH2, ATPSCKMT, KANSL2, JUN, ELAC2, ENSA, C3, LMOD3, TMEM186, TMEM247, VWA7, FAM3A, SRP54, PLXNA3, ABHD16A, OTUB1, DDX42, TIGD5, INTS15, MS4A13, SART1, ZIK1, SLC20A2, ERLEC1,
RAB5IF, LGALS3, MAP3K7, SOD1, ZNF81, C11orf21, HAMP, POM121, PSD3, TIMP3, WDR3, PELO, PRICKLE4, KRTCAP2, TRIM39, MTRFR, PPP6C, TULP2, ZNF787, BAG6, RECQL5, RCOR1, EHBP1L1, KRIT1, NDRG1,
NADK, TMPO, SMURF1, ZFYVE1, TMEM79, RAD51AP2, CDK2AP2, CDK5, CHCHD2, NPHP1, CERS1, PRPF6, RDH10, KCTD16, GTF2H2C, CFB, HARS1, CCDC106, ZNF44, ME3, RIOK2, RECQL, NT5C, MTG2, DCUN1D2,
SAE1, OR14C36, SLC24A1, DHRS4L2, MARF1, RUBCN, BSND, IRX5, ADAM8, TMEM120A, RPL5, ITGA7, ZNF441, ITSN1, CERT1, UQCRB, KRTAP2-3, CXCL16, UBA1, SEC16A, ST8SIA6, ITGAV, RAVER1, HELQ, URB1,
DAB2, UBXN6, GH2, DDO, H2BC21, MAP4K3, TBC1D13, TTC1, KLC4, ABITRAM, NINJ2, USP25, SOS2, DSCR8, ENOSF1, MICALL1, UBE2K, CCDC86, ATP23, GARIN1B, ZNF610, DCUN1D5, CDC25A, GNA13, RPL3L,
PHYKPL, NRIP1, LAMC3, EXOSC9, ZNF202, DCAF4L2, CPAP, CCL24, EBNA1BP2, C19orf38, LIN28A, KDM4D, HDAC10, ZBTB10, SLC36A1, SNRPE, PUS7L, POLD3, KRABD1, ACVR2A, DDIT4, DHX35, BCL7C, ZBTB7A, RBM38,
ERLIN2, CYP21A2, LRRC2, EIF1AD, PPP1R16B, SCRIB, SDR39U1, KIF5C, MECOM, IL27RA, CORO1B, PPFIA3, ATP5MC1, CYB5D2, DIMT1, BUB3, EPRS1, ACOX3, FMNL2, TULP4, SMPD1, TRMT10A, AVL9, BMPR1A, MDH1B,
CARD11, REDIC1, MBTPS1, LSG1, TFB2M, CYP26A1, ARIH2, RNF149, RAB40B, DENND1A, ANKRD40, NOC3L, PSMD4, FAIM, YARS1, TMEM33, FAM162A, LASP1, DDX1, FASTKD1, CCDC12, KIAA1143, NDUFS6, ATR, ZNF496,
WDR53, SERPINE1, AADACL3, YPEL5, ACER3, IL1R2, SEMA3G, SLFN5, AHSA1, DHX9, SUSD2, BSDC1, EXOG, THG1L, ZNF23, EGFL7, GRIP1, IFRD2, SZT2, IFIH1, PDZD11, ARL2-SNX15, ODAD3, N4BP1, SNRNP70,
LETM1, AK6, C22orf46P, DERPC, NACC2, STK36, NEK9, FBXW7, CD2BP2, M6PR, PPP1R1C, FAM234A, ECSIT, PLSCR1, TMEM234, WASHC5, RPL21, TAF5L, MOB1A, FARP2, ISCU, DLX4, LRRC28, RPS19, SMAGP,
TRIM44, F11R, TRIM6-TRIM34, ZNF615, NBN, EPM2AIP1, MRPS22, CARD8, TSR3, PXMP2, TMEM170A, SLC34A3, SHPK, GLCE, FOXL2NB, KLF3, ABL1, DMKN, TPRKB, ETHE1, P3H3, BET1L, DYNC2H1, CSNK1G3, ALDH5A1,
MS4A6A, ZNF16, MGRN1, CMPK1, KDM1A, APOO, NAPB, FAM216A, METTL21A, CEP128, TOX4, SOX12, NSFL1C, RNF166, PDCD10, UBE2J2, CCDC93, TMPPE, PPIE, LRSAM1, RAB27A, IFT20, PHC1, FCHSD2, NDUFB1,
BTG3, SLC25A26, PGP, CYP2R1, H2BC12, TDRD15, CMIP, CFAP74, CNTD1, DGAT1, DCUN1D4, MNT, NEURL4, HEATR6, TFEB, ABCB8, KCNK5, TBC1D10C, CDK13, PGGT1B, TMEM245, C19orf81, UBALD1, ZNF35, MICOS10-NBL1,
DEAF1, AFG3L2, ZC3H11A, PHF10, ANKRA2, SIRT5, FAM161B, RAB26, TTF2, POLR1B, VPS28, SHQ1, ZNF653, THADA, ERMAP, PSMA1, ATAD3B, USP20, LAMB2, LRP1, SLC9A1, C8orf88, UBE2Q2, FBLN2, PRPSAP1,
TFAP2A, SMOX, IKBKE, CLCN2, MYNN, SERP1, CDKL1, CMTR1, SPACA5, NUBP1, ADAP2, CEP250, LSM1, RAP1GAP, TATDN3, MUL1, SPAST, HESX1, CLPP, FGF13, USP9X, LEMD3, PRUNE1, POC1B-GALNT4, CCDC92,
DVL1, SERBP1, IQSEC1, AKR1B1, GNG5, LYNX1, FTCDNL1, TRIM41, DRC4, TRIM11, PHF13, IDH3A, HDGFL2, GINM1, FAF2, CCNH, DCPH1, LRRC41, ADGRB2, MED17, ERCC6, SIKE1, TBCK, PPWD1, ATP5MF-PTCD1,
DEFB1, ZNF524, BDH2, CCNL1, MRE11, HS3ST3B1, CENPC, RNF145, MIEF1, FOXA1, RNF32, MAP3K13, FGD6, SPATC1L, COG3, RSPH14, RPIA, FIZ1, LTBP4, CCDC191, IFNGR1, LMAN2, INIP, ZBTB18, GLT8D2,
KDM4B, ZNF319, ERCC6L2, SNAP29, CIAO1, MYO18A, LIN7B, ZNF79, MRPL35, POLE3, NHP2, CCDC137, LETMD1, REPIN1, TRIM33, IGF2BP1, NXT1, CBLL1, TTC13, TAF11, CAPZA1, TMEM129, ACBD4, SELENBP1, TSR2,
PSMB5, ZNF836, ADAMTSL4, ZFP37, PLAGL2, VTN, PHYHIPL, TAFAZZIN, SCAP, TMTC1, CEP350, CCT8, ATP5ME, RAB3IL1, FHDC1, IL6ST, KCNAB3, TSEN54, PTGES3L, ABCC1, APAF1, SURF6, YIPF5, CDKN2C, TBP,
RPL38, NFYC, SUMO2, LRG1, MGLL, ZRANB3, RNF139, PPP1R14B, PBRM1, VPS18, TOB1, FBXL17, RHOBTB3, TADA1, MVK, TMEM266, AK2, UCK2, COG7, EIF3A, BRD3OS, TBX18, RPL35A, PSMG4, POC5,
FAM218A, CCZ1B, TNFAIP1, RAB42, SLC5A6, CALCOCO1, NDUFA12, GCN1, GGT1, TWF1, FBXL9P, KLC2, CACYBP, SEC24B, RHOT2, RORC, ZNF184, ZNF286A, RFX1, MARCHF7, AIMP1, PARK7, ATF6B, SPIRE1, ATF7IP2,
EVL, BRMS1, ZNF638, ARPC1B, INO80B, HOXB8, ESF1, MRPL41, BCL3, PUS7, KBTBD6, ARL5B, CDC25C, ANO6, MRPL39, ASMTL, TPCN1, TRAK1, TRIP11, CEP76, YOD1, BCAT1, HOXB4, POLR2M, SDC3,
CALM1, MMS19, HIVEP1, RB1, SLK, RBM34, KCTD11, MRPL57, CNGB1, NIPSNAP3B, ZNF566, SKA1, RUFY3, KCTD7, SLC25A10, MDC1, ZNF57, MTERF1, CSRNP3, MRPL15, SETD4, BIRC6, WBP11, TMEM68, EXD2,
ZSWIM9, SECISBP2L, MAD2L1BP, CEBPZOS, FHIP1B, MCRIP1, AP2S1, NOL12, RIN3, HNRNPLL, TTLL11, KHDC4, MT-CYB, EXT1, RPS27L, RBMX, SLC35D1, NOP2, SUDS3, THAP9, RBM4B, ZNF775, FAM47E, ZNF142, EXOSC4,
LEMD2, BCAS2, MRPS21, COA5, VPS52, WDR18, CLK2, PEAK1, FAM3C, DPM1, TMEM259, ATG2A, CEP104, H1-10, ZNF443, NGRN, GPR107, PGRMC2, BRK1, ALLC, LOC730098, ZSWIM7, GPATCH4, RBAK, POLR3D,
DDX19A, MYO5A, PAQR3, IFTAP, SAP30BP, SLC9B1, PSMD14, METTL9, BCAS3, SURF2, FKBP2, VPS37C, CDK8, TFE3, AQR, DEPP1, FOSL2, WDR59, HSPA5, RAD23A, STRBP, KIF9, WNT5A, FRMD5, NHERF1,
PRDM4, MMP15, KCTD10, OPA1, C1orf232, FKBP3, DRAM2, SLC12A4, COQ7, ZNF688, TMEM168, KIF2A, KLHL20, C12orf57, INTS14, ISY1, GNB1L, RPL23, DCK, SOX13, CLHC1, NIPSNAP3A, AGMAT, COPZ1, GBF1,
TNRC18, FBXO41, DNAAF4, KANTR, ZNF70, CHMP2A, TASP1, DOT1L, MED19, SCFD2, APOA1, TMEM253, LYPD5, ZNF839, DKK1, ARID2, BAG2, BCKDHB, CEP70, MAN1B1, SLC25A51, FBXO46, GBA2, LRRC8B, BAX,
ZBTB20, P2RX7, ZNF321P, TSN, TBC1D32, SPATS2L, HSD17B6, TRIAP1, ANKRD10, TRAPPC10, BRAP, PLEKHA6, DENND2A, UBE2E1, CYP20A1, TMEM275, ARHGAP1, TRPC4AP, GREB1, WASHC2A, DDB1, RREB1, TMEM64, MAPKAP1, PDE6D,
SLC35A1, CSTB, STARD10, PDIK1L, PSMC6, CYTIP, FBXO11, OAS1, DENND1B, ARMC2, ITGB7, TOX2, UPRT, PHB2, TMEM127, ARPC3, RPL7A, PGD, PRDX4, PLCD3, SLC35H1, CREB1, PAAF1, SH3TC1, KLF7,
DMGDH, FEN1, PPP2R3B, TMEM161A, IPO5, POLH, R3HCC1L, SMPD2, ARMC9, THEM4, SPAG4, LTA4H, TMEM8B, FNTB, HPF1, PKP4, RBL2, CHP2, LCN2, CLIP1, SENP8, STIL, N4BP2L1, PI4KA, ETNK1,
SETDB1, FRAT2, C22orf23, RPLP2, NDUFA10, BYSL, SYS1-DBNDD2, DUT, TOR1B, ABHD5, PHLDA3, NR2F1, GMPPA, CLASRP, COMMD5, OTUD5, STOML2, SEPTIN7, CACNB3, RPL23A, MYBBP1A, TSSC4, SH2B3, PTOV1, ALDH1L1,
NRG4, NOP9, WARS1, ISCA1, BOD1L2, THRAP3, SETMAR, NDUFA1, OAZ2, ZNF276, UBL4A, MTF2, CPNE1, USP51, BTF3L4, NOP53, SPCS3, MRPL21, SMTN, ELOF1, ZBED4, GAN, ARHGEF40, ASS1, SNRPD3,
NRDE2, METTL2A, UAP1, PIN4, RUSC2, WAC, SNX25, NELFB, PLCD1, WTAP, CCDC25, PFAS, ANAPC4, TLE6, TRIM9, POLRMT, CBX4, JMJD6, DYNC2I1, C1orf116, SHC4, NFE2L2, DCP1A, EIF3B, CCDC117,
ZNF268, ZNF580, COX7A2L, SHLD1, CCDC77, LRPPRC, RPL12, ZNF568, ABHD4, NCK2, SPHK1, RPN1, LARGE1, COMMD10, PARP3, TSNAXIP1, RNH1, MFSD2B, MBNL3, USP3, PRSS36, ERVK3-1, ARHGAP31, AKAP19, NDUFB3,
PRP4K, ENDOG, CLN8, TMA16, PNPLA4, PLS1, CPLX1, CSRP2, CSKMT, TCAF1, RPGRIP1L, KRABD4, LAPTM4A, ZNF407, SLC35B1, HDAC1, TTLL5, FBXO7, ZC3HAV1, PLEKHA8, TSLIG3B, LAMTOR2, ZNF229, BBS1, PRIM2,
SIRT4, ZMPSTE24, G0S2, VMA22, MKNK2, MATR3, MST1, GHRL, DIAPH3, ZBTB11, ZBTB7B, VMA12, USF1, RPS3A, MTO1, RBM15, PMM1, ECHDC2, HIGD2A, TMEM141, ZC3H18, ZCCHC9, RPS6, CNEP1R1, GSPT2,
CDCA5, ECE2, ZNF391, MRPL30, C5orf34, PARD6A, PKIG, ELL, SRSF7, ANXA4, VPS53, DPP7, ANO7, ZNF790, MGAT5, CACUL1, DERL2, GATA3, LRRC43, ADAM22, CISH, PRRT3, MMEL1, BTBD19, TBCCD1,
STAT2, FNBP1, STMN3, GPRC5A, NCBP2AS2, CSAD, AZIN1, NR1D1, COMMD2, KMT2B, NPHS1, ZFAND2B, FYN, WIZ, NIPSNAP2, NADK2, CCAR2, IFRD1, RFC5, TNPO1, HID1, MALSU1, PDCD6, EFTUD2, PIBF1,
CCZ1, CDKL3, HSPA8, PHIP, SRRD, MPP2, ZNF25, AP3M2, EIF4E, GPAT4, GOLGA1, CCNK, BAG4, SNAPIN, SMG6, IWS1, USP6NL, AP4E1, LBHD1, VPS25, TELO2, TCTA, ZNF281, NDC1, PTGES2,
TUBG1, FAF1, MOB1B, RO60, BLTP3B, DAB1, SETD1A, DUSP23, SPAG7, OLA1, GIT1, HNF4A, CCDC126, FANCD2OS, SCOC, CHTF8, RSF1, ZNF584, MED29, RFESD, RAD9A, ATL2, ZNF627, ING1, PFN1,
CASP8, METTL8, ZSCAN12, JUND, CFAP107, CHCHD5, SEPSECS, ALG10, UBE3C, GGPS1, BBS2, CEP131, EEF1A1, TRAPPC8, TMEM278, NUP62CL, BLCAP, TUBA4A, SRP14, COMMD6, TBC1D2, C16orf86, ADCY6, IDUA, NAA30,
HMMR, ALG5, CANX, DPY19L3, JPT1, DYNLT1, WDR45B, ACP5, NAA38, LMTK3, LPXN, RGMB, USP8, HAUS4, RBX1, GABPB1, SUFU, PDE6B, ZSWIM8, ZBTB45, LPIN3, NADSYN1, TIMM22, DMTN, PPP1CC,
THBD, MBD2, CA5A, CCNB1IP1, TM4SF19, PDE6G, NUP88, GRAMD1A, SP140L, IKZF3, GOSR2, SLC41A1, AKR7A2, MICU1, CAPZB, CCL2, ABCG8, STOM, OXT, SF3B2, PSMB1, CASS4, PCCA, EVI5, ZNF599,
ABCA4, PGAM5, NSUN6, PSMA4, IFNA2, TMC6, TMED5, EIF3I, PRMT1, CIB3, FUBP1, CDIN1, KIF13B, IFI16, ZC3H12A, HSD17B8, SLC25A6, HMGN4, SMYD4, GPATCH2L, CSNK1A1, UPF3A, CNTN4, SDHA, TNRC6B,
SSR4, RFC1, RAD51, TAF10, TBC1D10B, SQSTM1, ERCC1, TTYH3, LRBA, ZNF827, RBM19, WDR5B, MAP4K5, CSTPP1, CPNE4, UBALD2, ZYX, DAPK2, PYM1, TANGO6, IRF9, DGUOK, MYSM1, LSMEM1, TSLIG2,
NSDHL, DNAJC24, CCDC146, SLC7A6, DECR1, POGK, GMEB2, GPT, PTGDS, USP22, H1-4, SKIDA1, CERS4, SLC16A3, RAB29, SLC2A6, CPEB3, PPIB, COX5B, HTATSF1, TAF1D, FUBP3, NUP42, PRDX1, PIM3,
CHMP1A, EMC6, ZNF165, WDPCP, VAMP1, POLR1A, EIF2S2, STK25, LRIG2, BRPF1, APOM, CRAT, ZBTB8B, PSTK, ZNF2, IFI27L1, RUVBL1, SPG7, C1orf74, TMEM126A, EIF2B2, PPCDC, ASIC1, COMMD1, ZNF781,
PYROXD1, NDUFB7, ZBTB43, TMEM131, AUH, NTRK1, SLX9, CRLS1, UBR4, PTPN23, ARHGAP21, EZR, CFAP95, GOLGA7, TRPV3, PPFIBP2, ATP5MC3, MFNG, LRP6, PREPL, CDV3, EVI2B, GSTM4, ADSS2, RARG,
ZNF600, TFB1M, PITRM1, ERC1, C3orf70, IPPK, SIAH1, TMEM135, SLC2A11, DDX31, CEP41, MORC2, MAMSTR, HOXA5, SCUBE1, FAM120B, ZNF292, TENT5A, NTPCR, PLA2G12B, UACA, BTF3, RSPRY1, ETV4, PCID2,
ARHGAP26, SRCIN1, ENTPD5, EP400, CCDC85B, ADAT2, TCP11L1, SF3B4, TLE5, FAM114A2, RTL10, UBC, ZNF587, CARS1, APOBR, CDNF, DTD1, ZFHX3, RTN4, FAM9B, TSC2, UGGT2, CAPG, TARS3, CLTC,
SUGCT, PAAT, ITPKA, CASP3, USP11, ATXN1L, ZNF425, SLC2A13, SNX19, CPED1, PPP1R2, GEN1, TNPO2, CALCOCO2, RMND1, ZNF438, SH3BP5, CLDN23, ESPN, CEP170, ETFB, PSEN2, NUP153, FAM43A, USP38,
EBAG9, EXTL2, TMEM87A, USP31, SETD5, ELOVL3, TRAPPC5, FAHD1, PAK4, NCOA1, SUPT20H, ATP6V0A2, ZNF707, ETFA, GOLGA4, ARSA, IK, MTMR1, HELB, CEP162, LTV1, UPK2, RNF130, STRN3, ARAF,
PLAAT4, GABPB2, ALG14, NUDT4, ATP6V1E2, ADHFE1, HM13, CNOT12, SMC6, ZNF419, DALRD3, SYNE1, MFSD11, CCT7, TRPM7, PAWR, ITPA, SPG21, TMEM181, TMEM107, BEND6, U2AF1L4, PRPF38B, C9orf43, TAF1A,
SYT5, WBP2, TRUB1, NYAP1, ZNF791, PKNOX1, SFXN4, MAPK1IP1L, C5orf15, AIFM2, MRS2, TMEM80, ZNF517, UBE2I, MYL6B, EIF3F, AHCTF1, POLG2, USP48, NGEF, NEK10, CHCHD10, PCYT1A, NPW, SLBP,
UBL7, DDX6, ZDHHC1, UBE2H, BORCS7-ASMT, C2orf15, RNPS1, KYNU, ARRDC1, TUBGCP2, TOP3B, VPS54, ANO8, THAP6, COPB1, MYD88, GALT, PSMD10, SKP2, PIGC, ZNF547, BCL2L12, FOLR3, CIB1, ECE1,
NDUFS3, MAPK9, MCF2L, BCORL1, ZNF189, LRRC9, ERCC4, ABHD14B, EGR1, PA2G4, SBNO1, PFKFB3, SPPL2B, IMPDH2, CORO2A, WDR55, TGS1, WBP4, PSMB7, ACSS2, HNRNPAB, SAMM50, TOR1AIP2, CAMSAP1, SPATA31G1,
RTL8A, FXN, SNRNP27, PTBP1, SEPTIN9, TMOD1, BEST1, MBD3L1, UMAD1, ACYP2, PIP4P2, ETF1, ZNF776, S100Z, TBX15, EXOC7, ENTREP3, SECTM1, PLAU, VCF2, TMEM175, PPP4C, LZTS2, C3orf86P, PNRC1,
TRAPPC11, EFCAB14, NCBP2, LIPT1, PTPN1, ORMDL1, COPA, CRIPT, SCN5A, ZNF410, LARP4, PKM, ATG4B, RER1, JMJD1C, CHKB, OAZ3, BLOC1S5, ZNF875, RAB34, HEXA, TFF1, STEEP1, EIF4E2, PRPF38A,
C10orf55, ARFGAP2, FAM124B, SHOC1, CHRM1, ATP5F1E, KMT2C, PSME3IP1, SDSL, ACO2, MRPL46, PSME2, RAB11A, IKBKG, SLC25A20, RPE, CXorf58, NMU, FBXO8, WDR74, CHCHD6, CENATAC, MAML3, ALDOC, WDR81,
LRRC59, TREM1, ENPP3, TCP1, CD2AP, LIG1, COPS5, HMX3, HMGXB4, CISD1, SLC45A4, TIMCC, MRPL13, ZNF239, CDIP1, GSTCD, PHF7, CDK4, MATCAP2, HERC4, CTNS, DHX30, INTS6, RALGPS1, MIA3,
WASHC4, PTAR1, NTS, HMGB1, PIGA, ZNF236, MYL11, TMX2, SAXO6, COMMD4, SLC35A4, TRMT1, QSER1, ITGA1, RASGRP3, CEP57, ANKRD42, STX18, RNF217, WARS2, TSPAN17, CDON, PRSS8, DTNB, KTI12,
PLGRKT, COXFA4, GEMIN7, COQ3, LMBRD2, CNTLN, RAB3GAP1, TTC12, RAD9B, IFI27, CALB2, FYTTD1, TRMU, DPY30, RCL1, N4BP3, ZFYVE21, RHOT1, AAR2, IMMP1L, RHBDD1, TSLIG1, LRP2BP, WSB1, DPH5,
RBBP4, SAYSD1, LCOR, NUP98, SLC30A9, DNAJC7, BNC2, INTS2, ST7, TXNIP, CITED4, NTMT1, CRTC3, H2AC20, ZMIZ2, APH1A, OXSR1, E4F1, FAM32A, CEP95, SRSF1, PTPN7, TMEM218, CHD8, SMARCD1,
PPM1B, LCA5L, ATXN1, ZNF182, TMEM201, RGS3, UBE2G2, ZBED8L, AKAP9, PUS10, RCHY1, SH3GL1, SULT6B1, DYNC1LI1, AASDH, RPL13A, YY1, UPP1, SRSF3, SPEF2, MPHOSPH8, NSD3, CCDC7, RBM4, TUBG2,
TNKS, PPM1H, VASP, MYDGF, STK11, SEC11C, TRIM31, TXNDC15, CSPP1, ADGRF2P, GATD1, CISD2, NUMBL, PSMD8, CSGALNACT2, LCMT1, SLC2A4RG, ZNF709, GOLT1B, PCOLCE, ASCC1, RBBP9, RAB1A, MROH8, CCRL2,
NID2, TFDP2, UBE3A, OPA3, MED20, MIER1, FAM120AOS, MT-ND4L, ADRM1, MICOS10, MPC2, PROSER1, TOMM7, SNX32, ZNF687, BAP1, STPG1, TXNDC12, SLC39A3, CALM2, NDUFV1, LRRCC1, BABAM2, TMEM150A, IPMK,
BET1, WDR47, NUDT21, RNF6, FBXO38, TMEM53, RERE, SLC2A1, NOP14, PCSK6, RFNG, UTP3, SCAMP2, BMS1, HGFAC, ALG12, ENTPD7, APLP2, UNC13D, SLC7A8, UTP11, PDF, KSR1, KCTD3, MIGA1,
RFXANK, VMAC, CUTC, ZNF235, SLC25A53, BCAP31, BANP, SMCHD1, MAP7, SMIM10L1, HYAL3, BORA, ZNF155, DHRS7B, CCDC66, NDEL1, NSUN4, KIAA1958, ABCE1, STRAP, ZNF398, SLU7, CC2D2B, CAST, ABHD1,
PROKR1, ATP6V1G2-DDX39B, FAM185A, UBP1, FAM131A, LDLRAD1, LRWD1, ZNF619, SLC2A4, SLC35F5, JTB, BATF2, MMADHC, RNF113A, PHF21A, HSD17B14, HNRNPL, DYM, EIF2B4, SLC3A2, NOC4L, NOCT, C2CD2, PEX13, RTTN,
LYLDT1, ZBTB44, NECAP2, STXBP4, SRBD1, EIPR1, CASTOR3P, CBL, POU2AF1, TNIK, NFKBIL1, HIRA, PIGF, ANGPTL6, CD274, TOMM40, CEP164, TBCC, UGGT1, MBTPS2, ATP5PO, CDCA3, TLE4, CHL1, MGME1,
SCNN1B, POLR3GL, USB1, ATG12, NSRP1, MRPL10, COPS7A, SOHLH2, FAM53C, ZFPM2, ASXL2, B3GALT4, FBXL13, UFC1, DCTD, KLHL13, TRIM23, GGACT, HMGN3, ZNF692, CFAP97D1, PARP11, NUTM1, WHR1, CD163,
NTHL1, CPN2, YWHAZ, RMDN1, ZNF19, C4orf46, TMEM160, MPST, ZNF3, PNMT, VEGFA, RANBP9, ZNRF3, ZSCAN9, MTM1, ATF7IP, ATP6V0E1, TREX1, CAPRIN2, MYEOV, TRAK2, DIS3L2, MACF1, LYL1, ESYT2,
N4BP2L2, UBIAD1, TPX2, ATG4C, RPS7, ZNF770, P2RX1, SNX11, SLCO2B1, ATP5F1D, MINPP1, ADSS1, CGB2, RSPH3, PHLDB1, SLC25A15, SYVN1, RPUSD3, CA11, ZNF880, RRP8, YES1, TMEM69, DRG1, RILPL2
